Organism: Homo sapiens
Source: Enrichr library BioPlex 2017
Set type: proteins that physically interact with the named protein or belong to its complex
Resource: http://bioplex.hms.harvard.edu/

Genes (18):
AGTR1, CAV3, CHRM3, FAF2, FNDC4, HK1, HTR2C, LPAR4, LPAR6, P2RY12, SLC22A9, SLC37A3, SLC5A8, SLC6A15, SMPD3, TACR1, TMEM184A, YIPF3

Gene set: CAV1
